atrophy of testis
Homo sapiens, Rat Genome Database disease ontology annotations

Identifier: DOID:11994
Parent terms: is a testicular disease
Evidence codes: ISO sequence orthology

Genes annotated directly (2):
- BCL2L2 (BCL2 like 2): ISO PMID:9500547
- BRCA2 (BRCA2 DNA repair associated): ISO PMID:12754522
